# Speech apraxia

Organism: Homo sapiens
Source: Human Phenotype Ontology gene annotations

A type of apraxia that is characterized by difficulty or inability to execute speech movements because of problems with coordination and motor problems, leading to incorrect articulation. An increase of errors with increasing word and phrase length may occur.

Genes with this phenotype in their diseases (33):
- CHD1 (chromodomain helicase DNA binding protein 1): Pilarowski-Bjornsson syndrome (OMIM:617682, 4/5); Intellectual disability-autism-speech apraxia-craniofacial dysmorphism syndrome (ORPHA:529965, frequent)
- CHD3 (chromodomain helicase DNA binding protein 3): Snijders Blok-Campeau syndrome (OMIM:618205, 1/1)
- DLAT (dihydrolipoamide S-acetyltransferase): Pyruvate dehydrogenase E2 deficiency (ORPHA:79244, occasional)
- DMPK (DM1 protein kinase): Congenital-onset Steinert myotonic dystrophy (ORPHA:589821, frequent)
- EBF3 (EBF transcription factor 3): hypotonia, ataxia, and delayed development syndrome (OMIM:617330, 1/3)
- FDXR (ferredoxin reductase): multiple mitochondrial dysfunctions syndrome 9B (OMIM:620887, 1/1)
- FOXP1 (forkhead box P1): intellectual disability-severe speech delay-mild dysmorphism syndrome (OMIM:613670, 1/3)
- FOXP2 (forkhead box P2): Isolated childhood apraxia of speech (ORPHA:209908, frequent); 7q31 microdeletion syndrome (ORPHA:251061, frequent)
- GALK1 (galactokinase 1): Galactokinase deficiency (ORPHA:79237, occasional)
- GALT (galactose-1-phosphate uridylyltransferase): Classic galactosemia (ORPHA:79239, occasional)
- GRIN2A (glutamate ionotropic receptor NMDA type subunit 2A): epilepsy, focal, with speech disorder and with or without impaired intellectual development (OMIM:245570, 8/36); Rolandic epilepsy-speech dyspraxia syndrome (ORPHA:163721, very frequent); Developmental and epileptic encephalopathy with spike-wave activation in sleep (ORPHA:725, occasional); 1 more
- KDM6B (lysine demethylase 6B): neurodevelopmental disorder with coarse facies and mild distal skeletal abnormalities (OMIM:618505, 1/12)
- KICS2 (KICSTOR subunit 2): autosomal recessive intellectual developmental disorder 83 (OMIM:621100, 1/3)
- MAPT (microtubule associated protein tau): Progressive supranuclear palsy-progressive non-fluent aphasia syndrome (ORPHA:240112, very frequent)
- MED13 (mediator complex subunit 13): intellectual developmental disorder 61 (OMIM:618009, 3/13)
- NONO (non-POU domain containing octamer binding): Macrocephaly-intellectual disability-left ventricular non compaction syndrome (ORPHA:466791, occasional); intellectual developmental disorder, X-linked, syndromic 34 (OMIM:300967, 1/1)
- PACS1 (phosphofurin acidic cluster sorting protein 1): Schuurs-Hoeijmakers syndrome (OMIM:615009)
- POU4F1 (POU class 4 homeobox 1): ataxia, intention tremor, and hypotonia syndrome, childhood-onset (OMIM:619352, 1/4)
- PRKAR1B (protein kinase cAMP-dependent type I regulatory subunit beta): Marbach-Schaaf neurodevelopmental syndrome (OMIM:619680, 6/6)
- PTEN (phosphatase and tensin homolog): macrocephaly-autism syndrome (OMIM:605309, 1/3)
- PURA (purine rich element binding protein A): Severe neonatal hypotonia-seizures-encephalopathy syndrome due to 5q31.3 microdeletion (ORPHA:314655, occasional)
- RAI1 (retinoic acid induced 1): 17p11.2 microduplication syndrome (ORPHA:1713, frequent)
- RNF135 (ring finger protein 135): Overgrowth-macrocephaly-facial dysmorphism syndrome (ORPHA:137634, occasional)
- SH2B1 (SH2B adaptor protein 1): Proximal 16p11.2 microdeletion syndrome (ORPHA:261197, occasional)
- SLC25A15 (solute carrier family 25 member 15): Hyperornithinemia-hyperammonemia-homocitrullinuria syndrome (ORPHA:415, frequent)
- SLC6A8 (solute carrier family 6 member 8): creatine transporter deficiency (OMIM:300352, 2/3)
- SPART (spartin): Autosomal recessive spastic paraplegia type 20 (ORPHA:101000, occasional)
- SRCAP (Snf2 related CREBBP activator protein): Floating-Harbor syndrome (ORPHA:2044, very frequent)
- SRPX2 (sushi repeat containing protein X-linked 2): Rolandic epilepsy-speech dyspraxia syndrome (ORPHA:163721, very frequent); rolandic epilepsy, impaired intellectual development, and speech dyspraxia, X-linked (OMIM:300643)
- STUB1 (STIP1 homology and U-box containing protein 1): Autosomal recessive cerebellar ataxia due to STUB1 deficiency (ORPHA:412057, occasional)
- TRAPPC11 (trafficking protein particle complex subunit 11): autosomal recessive limb-girdle muscular dystrophy type R18 (OMIM:615356)
- UNC13A (unc-13 homolog A): neurodevelopmental disorder with speech delay, movement abnormalities, and seizures (OMIM:621456, 2/2)
- USP7 (ubiquitin specific peptidase 7): Hao-Fountain syndrome due to USP7 mutation (OMIM:616863)

Identifier: HP:0011098
Synonyms: Apraxia of speech; Verbal dyspraxia
Parent terms: is a Apraxia
